Organism: Caenorhabditis elegans
Source: TF2DNA, genes with a predicted binding site upstream (part 1 of 2)

Predicted targets (6066):
srv-25, F31E3.6, F31B12.4, dhhc-3, T22C1.11, atf-4, C47A4.1, F26B1.1, VC5.2, T12A7.9, F35E8.10, Y67A6A.1, gipc-2, swt-2, pqn-70, lpd-5, luc-7L, glp-1, F56A4.10, mma-1, srh-245, ksr-2, rnh-1.1, ifta-2, sre-20,
srh-236, sue-1, F35E8.6, cox-7C, uncp-18, K10C3.4, ugt-65, C15A11.7, clec-246, Y51H4A.2, unc-18, M110.10, wht-4, glb-10, F14H12.7, C50F4.10, Y38F1A.2, Y71G12B.38, str-46, str-232, slc-28.1, dsbn-1, rde-10, Y75D11A.1, F59B1.2,
F54D1.1, F17E9.4, frpr-2, ppm-1.D, C30B5.2, fard-1, madf-9, srh-296, cutl-26, F37A8.2, C27D8.2, Y45F10D.15, F59A7.8, K09C6.2, R02D5.6, arrd-21, spe-21, immt-2, Y51A2B.4, K09C6.6, T25B6.3, twk-48, irld-36, C44C11.6, D2096.5,
olrn-1, ran-1, osta-3, cca-1, abu-8, F33D11.10, K09H9.8, C43E11.12, ccpp-6, srg-40, spe-43, nhr-37, col-183, bli-4, ndub-7, chdp-1, C13A2.7, F40E3.3, nhr-110, nex-2, srg-7, W07A12.4, B0361.3, his-60, nhr-154,
srh-134, tbc-16, nuaf-7, odr-8, btb-16, ndub-5, comp-1, nphp-4, phat-2, twk-45, C42C1.3, fbxa-62, daf-31, clec-70, srt-7, B0025.4, hda-5, F44A6.3, C08B6.6, K09H9.7, ZK899.3, F15D4.5, pals-9, his-43, srz-60,
rbm-12, nlp-27, nlp-66, Y55F3BR.11, C08G9.2, psme-4, Y34F4.3, F45D3.4, F32E10.9, apc-1, K08D9.4, Y49F6B.9, pck-3, K09C6.8, ebax-1, fbxa-14, M199.8, srh-83, rga-5, F22B7.1, C53B4.2, spe-8, clec-266, wdr-54, Y116F11B.8,
tph-1, C09H10.9, T03F6.4, rmh-2, ZK354.9, T01C1.4, Y46G5A.14, rab-5, Y81G3A.1, plx-2, F08F3.4, rab-28, T20B12.7, H14N18.2, C28D4.4, C02B8.3, F11A5.9, tftc-1, srj-29, H40L08.3, F26D2.16, C44H4.8, ctl-3, M106.3, gss-1,
ZK822.10, snf-9, T22G5.1, srh-148, egl-30, nhr-168, K07A1.13, C06B3.16, gtnt-21, EGAP1.1, elt-6, dars-1, gldi-9, F47C12.7, spe-15, T01D1.7, sna-2, cox-5A, K06A5.2, F55C9.6, rml-1, clec-72, lgc-40, T07D3.6, tat-6,
irld-46, fut-2, cul-5, grld-1, unc-94, srx-63, ced-3, C05D9.4, F58D5.7, Y51A2B.9, ttr-43, srh-208, srh-173, C45G9.6, ymel-1, C33H5.1, txt-4, F46C8.3, spe-18, nlp-52, C10A4.4, tric-1B.1, thn-3, C44H9.7, R02D5.10,
ztf-7, C15C8.8, srh-55, ndub-8, T07G12.8, pfd-1, nhr-209, lmd-3, C09B8.4, srlf-6, oig-2, srgp-1, act-2, dmsr-15, W03F9.2, tsp-17, F07A5.4, Y59A8B.21, sulp-5, str-39, catp-4, nspg-5, F43G6.4, pdr-1, abhd-5.2,
C34D10.1, pals-22, Y43F8C.7, col-35, Y51H4A.937, srt-67, F01G10.4, nra-4, cpz-1, F56A4.2, C54E10.10, F22F7.7, F26F2.7, ceh-6, vsra-1, F13A2.2, srsx-25, T24D5.6, M02E1.1, B0034.4, pfk-1.2, C51E3.6, col-146, lgg-1, mct-4,
F54F11.1, C17B7.12, sucl-2, bath-21, nsph-3.2, C43F9.4, Y26E6A.3, Y82E9BR.22, aagr-2, nsph-4.2, sdz-14, C56C10.9, R160.5, T06G6.4, F02D8.1, ZK637.12, srh-79, tspo-1, F59D12.3, T04C9.3, F27D4.4, sre-41, ztf-11, K09E9.7, srg-24,
Y49E10.25, npax-1, sys-1, zipt-9, C29F7.3, C50F2.1, B0563.10, his-28, Y71A12B.11, srh-147, sex-1, fbxl-4, nspd-8, ZC581.2, K10D2.8, srh-286, F02H6.3, F16B12.4, fbxb-9, Y51F10.3, F42G2.5, T19C4.1, K02E10.4, pho-11, T28F4.3,
T07D3.3, tag-344, atg-2, pcp-3, gcy-19, sul-1, F44E2.6, F58F6.3, T25B9.11, ssq-2, clec-162, cpn-3, C55A1.4, lec-12, ttr-11, C55C3.8, T16G1.9, efhc-1, fbxa-202, glb-34, srd-7, W04A8.5, C28D4.7, sphk-1, ZK1307.1,
Y59E9AR.9, glr-7, Y54F10BM.3, clec-165, str-161, H20J04.1, F58A4.1, K06A5.3, C33A11.2, C48B6.4, C38D9.2, R53.4, clec-213, hosl-1, rab-21, R06A10.3, gly-12, egrh-1, Y62H9A.11, far-3, F21C10.9, inos-1, C35B1.4, nhr-137, fmo-5,
sri-16, D1081.12, F23F1.6, K09C4.9, cpd-2, R09A8.5, phat-4, F49C12.2, C27B7.7, F48C1.6, R119.3, T28B11.1, lem-4, tres-1, F46G10.4, cyp-44A1, tre-3, ugt-5, acr-23, ttr-36, C31E10.1, rbm-25, srx-4, nrf-5, fmo-2,
Y105C5A.1269, mgl-3, lido-16, D2096.13, F32A5.4, F18E2.15, dnj-29, Y39F10C.1, gex-3, ift-20, T11G6.2, ctsa-4.1, mrp-8, srz-29, rgs-8.1, B0454.26, osgn-1, cni-1, fbxb-11, Y60A3A.8, C01B7.7, C32E8.4, rif-1.1, srm-4, F41C3.6,
T09F3.2, tag-124, nhr-16, Y22D7AR.14, AH9.4, dmsr-12, ivns-1, Y75B7B.1, Y53H1B.2, K09E2.3, D1022.9, C24G6.8, Y49F6B.12, W09H1.1, F07B10.4, ZC449.7, F58B4.7, pas-5, ZK1290.14, gbh-1, C06B8.11, lin-36, T10E9.6, F40F8.1, lin-32,
B0041.8, gtnt-3, prx-13, K06H6.6, fbxa-61, dnj-19, ZK892.6, nhr-87, Y32G9A.13, prhg-1, C04F12.6, C34F11.1, clik-2, srbc-71, zip-6, F54B11.8, C04F12.16, M04F3.2, Y58A7A.5, F56D2.3, rbmx-2, elp-1, unc-96, ceh-53, gtnt-24,
ncr-2, spch-3, vps-13D, alg-3, mpst-3, C17C3.11, ttll-4, fipr-23, C14C11.4, snap-1, srx-12, ZK1010.5, tsg-101, smgl-1, lrx-1, nssp-59, srz-95, fbxc-25, M01A8.1, pkn-1, ZK1248.5, T01C8.2, F09E10.5, dhs-13, coel-1,
srz-25, C29E4.14, ndab-1, msra-1, C50B6.3, spd-1, lact-8, mpst-7, cht-3, unc-83, sem-5, Y80D3A.16, K10B4.1, K08D8.7, cest-10, srx-131, sri-42, ubxn-4, grl-27, F47D12.6, wsp-1, F07A11.5, cnp-3, fbxb-79, grl-6,
dnj-5, M117.4, mltn-2, pisy-1, rme-4, hsp-3, pugs-2, clh-1, ZK945.7, K07G5.4, dot-1.3, cpin-1, F10D7.4, sri-26, vap-1, cpi-1, taf-4, M04C7.3, vab-8, T19E7.6, dpff-1, faxc-1, srh-243, fbxa-24, nstp-3,
str-112, Y27F2A.8, Y54E5A.2, ZK6.8, F46C5.6, sri-36, F19B6.3, amn-1, C03B8.3, ZK930.6, best-25, trm-1, osm-9, hmg-3, F42G2.7, gnrr-1, F48G7.7, ostb-1, nhr-177, glam-4, lgc-7, ttbk-2.2, ech-1.1, nte-2, C25A11.2,
tir-1, C54E10.1, F39D8.3, gtl-1, flp-20, K10B2.4, F54D11.4, toe-2, T22D1.8, R106.5, cacn-1, gegf-1, C09D4.1, copg-1, ZK930.7, C35D10.1, ace-3, rpl-27, H25K10.2, nhr-219, mpk-2, W04G3.7, F56C4.1, ugt-8, eif-3.G,
ZC13.1, Y80D3A.8, srh-149, attf-6, W02D9.7, mpz-4, guk-1, M02F4.1, C29A12.1, C44B12.9, lim-8, itx-1, Y37E11AL.4, ipla-3, F28A10.1, F22E12.3, Y43F8C.18, pgm-3, oac-19, F55G7.4, F18A12.2, 21ur-2108, nssp-37, F38H4.16, Y39F10C.3,
srh-166, Y39F10A.2, gpx-8, bec-1, Y37F4.1, fbxa-213, F54B11.5, znf-622, B0393.4, ppm-1.A, Y37E11AL.5, grl-10, Y19D10A.8, dpm-3, elpc-2, Y105C5B.11, srx-31, zig-2, D2023.1, phf-15, msp-81, riok-1, Y76A2B.4, R04A9.6, T08A9.13,
cdh-5, C50F7.5, gmap-2, F13H10.8, frm-7, ddo-1, F59C12.3, inso-1, ceh-37, clec-117, W09D10.5, 21ur-14945, Y54G2A.32, F48G7.10, R11D1.1, Y62H9A.4, srw-103, T22E5.6, srg-34, fasn-1, T27E7.1, ooc-3, enu-3.1, srab-13, kel-8,
F38E11.9, abts-4, dlk-1, rnf-121, bgal-2, sre-43, W03H9.1, C17B7.2, C11E4.7, ant-1.4, C17E4.11, cyp-34A6, oac-39, W06A7.4, T22F7.5, phf-30, dsl-4, F56H1.3, rmif-2, F26D2.13, F36H12.3, Y73F8A.15, Y48A6C.8, F57A10.2, abhd-12,
miga-1, F58F9.9, F55F1.2, ZK945.4, fbxa-174, F54G2.2, srg-32, fbxb-100, Y110A7A.15, C09E9.1, ZC8.6, skr-14, fbxa-155, F56C3.4, T09A5.5, C14A11.2, E04F6.15, trpl-3, Y45F10B.9, Y18D10A.21, T26A5.6, mps-4, del-8, gsnl-1, pat-9,
cyp-33D1, mff-2, D1007.15, abts-3, acd-2, glb-27, Y6E2A.10, F56H11.2, fbxc-48, W01C8.5, elt-4, rig-1, grh-1, lag-1, msp-57, acl-11, frm-3, F46E10.2, ceeh-2, F46G11.2, T22D1.5, plk-2, Y53F4B.51, nlp-68, har-1,
K03A11.5, C55C3.2, F46F2.4, clec-182, aldo-2, T09B4.3, T28C12.5, irld-1, F40H3.3, T02D1.4, dyf-6, clc-33, ced-2, adm-2, Y73C8B.1, mtm-3, Y51A2B.6, Y71H2AM.1, best-21, Y26E6A.2, F58G1.3, F36A2.14, affl-2, nhr-212, srd-21,
F26A1.8, R04B5.5, cyp-14A2, Y73F8A.35, F07C3.16, Y22D7AR.3, lron-8, Y38H8A.12, nspd-2, spk-1, Y45G5AM.6, T24D5.5, W09B7.3, F17A2.4, T08G5.3, sql-1, nspb-5, F13E9.5, F23H11.5, mrpl-51, C25D7.16, srxa-16, T19H5.7, Y116F11B.6, K02E7.11,
lon-3, F55A4.7, ubc-14, F17E9.5, Y102A11A.2, T01D1.3, fbxb-119, T25D10.1, AH6.17, spv-1, lgc-1, Y116A8C.33, F26D2.14, nhr-263, sahd-1, copb-1, F20B6.5, R02D5.8, ckr-1, F40D4.12, lron-1, F34H10.2, srh-120, ZK1058.3, Y43F8B.11,
jud-4, ltah-1.2, ZK813.7, H27M09.5, Y54G2A.44, gly-15, F43E2.6, dhhc-12, W04A8.2, F58H1.2, efa-6, T27E9.2, chil-21, C50F2.2, Y4C6B.3, R12B2.8, vab-15, K09F6.10, srd-17, nhr-4, Y73F8A.14, irld-37, T20G5.8, cest-31, prx-19,
F13A7.7, lbp-2, srt-36, rab-35, trim-21, T19C3.4, C53D5.5, cpt-4, srd-58, Y44A6D.5, cyp-31A5, K07H8.9, nssp-58, srz-94, C28G1.6, scpr-1, ztf-9, pitr-3, T10B10.4, srh-22, F57G4.10, srd-53, nkb-2, gly-2, str-12,
C17H12.12, oaz-1, gtnt-41, R07E5.15, T05A12.6, uroc-1, F35E8.1, cec-10, idpp-5, C55A1.1, str-145, ghi-1, srx-36, F48E8.8, ZK856.16, ceh-9, F49E12.8, toe-1, nhr-257, C15A11.2, smc-5, srh-36, T19C4.24, T03E6.8, C35A5.4,
pqn-72, T05B4.12, idpp-16, irld-21, spe-46, C56G7.2, F35F10.14, M03B6.4, cest-1.1, fbxb-84, Y55F3BR.10, F21A3.4, ufm-1, Y19D10A.4, tbcd-1, gasr-8, C01A2.6, pnk-4, R08A2.2, F14D7.14, gpa-8, clc-4, F41E6.15, T09B9.3, gbb-2,
K08D10.10, rps-3, W04E12.5, msd-4, fipr-12, C54D2.6, C49G7.10, F55G7.1, Y73C8C.4, C10C6.7, C29F5.5, ets-4, C15B12.4, T08B2.11, Y37E11B.7, sri-69, arrd-11, dgs-1, str-163, Y105C5B.17, Y40C5A.4, saeg-1, T23F2.3, tos-1, M03F8.6,
ell-1, tmed-12, lys-7, T13G4.7, dis-3, yif-1, spig-15, pax-3, T08D2.5, ZC190.2, Y53G8AL.4, nspd-4, T22F3.7, cbpl-1, enu-3.3, nspb-4, let-858, Y8A9A.4, lgc-17, phf-33, C07G1.7, acr-14, sup-18, Y57G11C.20, art-1,
eri-5, F48C1.11, T23B3.5, F46C3.6, Y105C5B.1, casc-3, duo-3, C14B9.2, C44B11.6, F16F9.3, W02A2.8, R102.4, aipr-1, C23G10.10, tbc-1, swsn-4, try-16, mdt-26, K02A6.3, F54D5.9, clec-7, C40H5.2, mei-1, K11H12.5, F36D3.14,
gfrl-1, jun-1, F38E1.10, irld-35, C04E12.2, K09C4.6, K09H11.11, trpp-10, spp-5, F20C5.5, Y71F9AL.7, chch-3, Y53H1C.3, cdk-5, sna-3, atg-3, tfbm-1, ins-10, Y87G2A.1, intk-1, F11G11.14, srbc-50, dxbp-1, tbx-38, tsen-34,
C17H1.2, pqn-54, gmn-1, 21ur-15405, Y53F4B.24, sra-39, srv-24, C32E8.1, C56A3.5, Y59E9AL.36, msrp-2, Y105E8B.7, T28B8.1, dhgd-1, F02E9.7, dbd-7, nhr-193, F22H10.4, F40A3.6, trpl-5, skr-18, F39F10.3, ile-1, F58H7.1, agef-1,
clpr-2, gpch-1, F35F11.3, W03C9.1, M18.6, T02E1.7, gst-28, str-7, C17G10.7, nhr-247, swah-1, memi-3, pud-2.1, srh-261, gei-3, F11A5.6, F01F1.14, lnp-1, Y71F9B.13, nhr-103, F15G9.2, srg-60, C24A8.6, W03C9.5, T20H9.6,
F17H10.1, ife-4, T24H10.5, clec-140, lgc-35, C54G6.2, osm-1, che-7, sri-65, pst-2, B0457.4, C45G9.2, ram-2, R05G9.1, glna-1, K10D3.6, Y110A2AL.1, T01G5.6, Y39B6A.18, F32H2.7, sqst-1, Y51A2B.16, C14C11.1, Y54G2A.28, T10G3.2,
Y65B4BR.1, aff-1, swan-1, sri-45, F36D1.6, F15G9.1, ugt-44, ins-18, C49H3.4, C37C3.10, T11F8.1, F35E8.2, srz-24, F46C5.10, F01D5.7, srh-234, C16A11.10, W03F11.4, slc-25A32, C17F4.3, C07G1.6, srg-30, fbxa-95, C08E8.3, ZK1127.4,
best-1, C44B9.2, fbxc-4, pmp-5, scl-2, acly-2, R05G9R.1, T28A11.16, T10H4.13, tom-1, cwp-5, F37H8.7, Y82E9BL.5, pde-2, F17C11.6, col-79, C17E7.4, C50C3.19, F36H12.15, ZC204.17, C04A2.15, srh-211, F14B4.1, str-149, F48D6.4,
srh-28, taf-11.2, mog-7, camt-1, clec-219, C17E7.12, F09G2.8, sms-2, W01A8.8, Y75B8A.6, hpo-6, F53C3.6, AC8.7, F49E8.6, Y25C1A.8, rpn-10, irld-44, natc-3, C46E10.3, Y47G6A.5, C36E6.8, nssp-57, R11F4.1, str-188, F27D9.12,
T26C11.9, haps-1, F37A4.4, str-102, pag-3, ZK849.6, unc-22, etfa-1, srh-266, Y4C6B.4, F09B9.4, H25K10.1, F44E2.3, zim-2, Y39A3CL.4, col-7, twk-18, F54C1.1, dbt-1, srt-68, prps-1, T08G5.9, M02G9.4, grl-18, B0238.9,
R04B5.11, rab-11.1, pqn-15, C04C3.6, M28.4, fbxa-164, npr-40, dmsr-8, obr-1, C01G12.3, Y38E10A.1, eif-2Bdelta, srh-73, tre-1, Y105C5A.1273, fbxa-181, zig-4, lbp-4, wdr-4, F55D12.1, Y76B12C.9, jbts-14, wht-5, F23F12.12, F20D6.12,
Y34D9A.3, cyc-2.2, cbp-2, pgp-6, bath-24, Y9C9A.13, hex-3, nhr-272, Y18H1A.4, clec-41, glam-5, fbxc-8, kmo-2, C11G10.1, srd-30, clec-71, R02E4.3, nhr-243, C44B7.5, rpl-42, rom-5, K09F6.4, irld-11, str-196, emre-1,
lpr-3, Y65B4BL.7, pes-8, rplp-2.1, dpy-10, ztf-2, fbxb-102, bpnt-1, nspa-4, glb-20, rpn-3, srd-5, aex-5, sre-48, cest-4, fbxa-135, lgc-54, F44E2.4, ZC239.22, ZK354.3, Y37H2A.18, tni-1, Y73F8A.23, C05D9.9, emb-8,
hlh-13, F16B3.3, ttx-7, fbxa-136, fis-1, T25G12.11, F18H3.4, eor-2, srz-18, herc-1, mec-18, tsp-21, C35D10.3, F16C3.4, F07F6.8, ZK938.3, nssp-51, K02F6.8, mina-1, Y38H6C.18, zfp-2, zip-11, myo-6, pugs-5, clec-218,
ZC449.2, F59F4.3, ZK1053.6, F28B12.6, twk-32, K07F5.8, bus-17, spe-6, noah-2, rif-1.2, F36H2.6, Y49F6C.8, ceh-49, btb-12, nhr-14, ssl-1, scrm-3, B0496.2, B0024.18, R10E4.7, F59B10.3, srfb-1, his-49, sel-15, F56C3.7,
pmr-1, phat-3, C33C12.1, dhp-2, ZC434.3, fbxa-73, F35B3.7, srg-15, F42F12.14, lron-5, npp-20, C25E10.12, clec-190, dvc-1, alh-4, cdc-25.2, nhr-76, madf-1, cest-29, sdz-5, nsf-1, repo-1, M05B5.3, R10D12.1, sri-77,
K03H6.4, fbxa-25, acox-1.6, gphr-1, T25G12.13, rbc-1, unc-55, T21C9.13, Y32B12B.1, scrm-7, pkc-2, F10G7.6, Y53F4B.62, Y45F10C.2, unc-64, C45B2.8, Y39A1A.17, C47B2.9, F31F7.2, abu-3, srz-102, kat-1, acbp-8, C17F4.11, F21D5.7,
cnc-2, tsp-19, sre-2, Y38H8A.4, clec-43, Y49F6C.6, K11E8.7, ctg-2, hrpa-1, F55C9.3, fip-3, F07A11.1, tfg-1, gstk-1, pdi-1, smk-1, F23A7.3, oac-3, flp-16, Y66D12A.8, VF13D12L.3, R09E10.10, fbxa-134, C44C10.7, Y71F9AR.4,
M01E5.4, VC27A7L.1, F55C5.10, cls-1, H10D18.1, C16D9.6, ssp-32, sra-17, srx-6, ist-1, ndx-9, F26A1.7, Y55D5A.2, C49A9.10, smg-9, srh-132, K04F1.1, F55H12.2, F38A1.8, ZC21.6, F10G7.12, Y6E2A.4, dmsr-16, F07A11.4, R05D7.7,
T06G6.8, C04G6.13, nspa-5, F26F12.3, cpg-23, ari-1.1, F54D5.7, C28D4.5, T25B2.4, srw-59, T07E3.2, F52D10.4, F38A6.5, exc-15, srab-3, C33H5.13, msd-1, chpf-1, bath-19, Y17G9B.11, ttc-36, gcy-21, C30G7.3, F53E10.6, F22F7.2,
ceh-92, kal-1, tex-2, fbxc-38, nobh-1, Y54F10BM.13, efn-3, glo-1, H20J04.9, T07D3.9, W05H9.3, F55G1.7, Y39B6A.34, B0205.10, srv-32, K09A9.6, M05D6.2, sre-45, abu-1, B0563.9, clec-98, ZK686.5, ZK1290.7, C27D8.4, H20J04.7,
Y37A1A.4, F21C10.10, sulp-8, cept-1, F22B8.7, str-111, F55B11.7, T04A8.18, srw-107, M03C11.1, abf-6, fbxc-23, ced-4, K03B8.14, Y60A9.3, fat-1, C06B3.1, C48B4.6, F41D3.8, fbxb-46, gur-3, srd-41, Y51H4A.1, msp-79, F28H6.6,
rnp-7, F07G6.2, lmp-1, tag-96, src-2, cah-1, F59A6.10, F35G2.1, prel-1, T08G11.2, smz-1, Y6E2A.7, C38C3.3, eak-7, W07B8.4, F54C8.1, F21D5.9, srd-70, srt-72, irld-56, nduf-7, sptl-2, Y41E3.18, K10H10.4, F44B9.8,
acdh-13, ddx-52, C44F1.1, Y38H6C.23, calm-1, F59B2.3, wdfy-2, clic-1, ogr-2, hsp-12.3, C16D2.1, Y47D7A.9, C18D11.6, ncx-4, acdh-5, ppk-1, rnst-2, skr-7, ttr-6, F28F5.6, lipl-7, cox-6C, col-124, F09C8.1, nep-13,
C17G1.2, Y92H12BL.5, C48B6.10, osm-10, slc-17.8, gem-4, M01H9.5, ins-27, nhr-167, lact-7, Y102A5C.27, spe-17, clec-69, arf-5, gldi-3, Y71H2AM.12, psf-1, Y44A6C.1, C01G5.3, tat-3, npp-27, srbc-13, W08F4.12, ubr-4, T28F4.4,
C54G4.4, srg-68, cmtr-2, Y59E9AR.8, F18H3.1, nep-12, helq-1, W10C8.5, K03B4.2, ndx-8, ucp-4, C43F9.5, lgc-13, nmy-1, C46A5.4, 2RSSE.2, F44A6.5, C36B1.13, clec-96, ZK262.19, cpx-1, srt-25, bus-4, T10H9.8, eef-1G,
vha-7, srh-133, npa-1, F07H5.7, B0310.1, pat-12, cdh-9, F38B6.6, sre-28, acy-2, R05D3.5, T01B7.5, Y47H10A.5, F08D12.12, F18E3.10, srh-18, Y45F3A.5, T08B6.4, R01B10.3, ZC262.4, C32H11.11, T16G1.4, timm-17B.1, C44E12.1, srbc-62,
ZK622.4, C18H2.3, C14H10.2, W04B5.3, rps-17, asp-2, lin-66, F56F11.4, srx-76, srw-23, srt-12, F10C1.3, K08D8.2, C28D4.8, C33B4.2, Y38H6C.4, aps-2, fbxb-40, slc-9B.1, F44F4.3, F19C7.3, str-93, dhs-31, hip-1, sre-21,
blos-9, T10H9.1, T07C12.10, F13E9.13, srh-291, nhr-106, sre-24, sumv-1, nhr-23, txt-5, C05D12.5, praf-3, nol-56, C15F1.8, C47G2.3, pab-2, W08E3.4, srx-130, sptl-3, srt-40, F54F2.7, D1086.1, C34E11.4, did-2, ZK757.2,
npr-9, clec-211, F40H6.5, D1014.4, tofu-7, Y39A1A.24, sdz-11, hpo-26, rpl-12, slc-46A, ced-5, F18E3.12, K12C11.5, frpr-21, F36H12.4, W02D3.4, W03D2.6, dhs-27, M03A1.8, ceh-45, Y65B4A.8, F36G9.3, pst-1, T24C4.3, mfsd-8.5,
lgc-33, T10H4.4, pgp-13, F14D7.18, W02D9.2, clc-20, ZK792.4, F36A4.4, lab-1, spe-42, C36B7.2, hgo-1, best-26, C35B8.3, Y45F3A.1, pud-2.2, T20F5.4, Y47G6A.31, C14E2.1, ctr-9, K05C4.10, C50B8.6, R11G1.7, gop-1, sel-10,
F09E10.7, C25F9.14, mrps-12, F59E12.6, madd-3, C06C3.12, sre-23, F53A9.6, Y54F10BM.12, F32H5.3, rcor-1, poml-2, T02H6.9, ncx-6, men-1, R10D12.6, acs-22, nspb-2, dkf-2, msp-49, F56C3.5, znf-782, Y47G6A.18, F17E9.3, lgc-19,
F17C8.7, M01E5.1, F15E6.9, E02H1.1, C44B12.3, fbxb-116, ifd-2, acly-1, M04D8.7, taf-11.3, Y17G7B.23, inft-2, nas-13, hpo-7, K07A1.5, clec-188, rgs-5, ctf-4, Y39B6A.27, srd-74, C04G2.10, K08F4.5, wshc-5, pqn-73, dars-2,
Y38F2AR.12, zmp-3, ugt-32, F13H10.1, ptr-15, dkc-1, nlp-16, M04C9.2, spp-29, F17B5.6, rab-3, C07A9.13, F23C8.3, pyp-1, str-193, uso-1, sptl-1, F59D12.5, srb-16, Y19D10B.1, C34H4.1, F07H5.10, twk-40, 21ur-15319, C16D6.1,
C05C10.5, Y50D4A.5, ani-1, T11F9.10, nccd-1, lgc-8, tab-1, C08F11.10, nhr-107, acs-10, C49G7.12, ZK1225.4, T27A10.6, siah-1, isw-1, Y7A5A.20, ZK637.4, C34F6.12, chc-1, K11G12.6, Y110A2AL.5, ceh-82, D1044.5, ceh-28, clec-26,
F36H12.17, Y57E12B.10, Y47D3A.20, gap-2, Y105C5B.18, erp-44.3, fbxa-72, W09B7.1, C16C10.4, srj-20, fbxa-21, math-44, adpr-1, cmtr-1, W06H8.4, T26G10.4, Y71G12B.13, col-181, skpt-1, nuaf-6, T23G11.10, M176.4, C49G7.6, irld-61, lact-1,
K03A1.4, gcy-17, Y73E7A.6, fbxa-90, daf-16, C16D9.8, F17E5.2, W03G1.2, W09C2.10, Y111B2A.12, C01G5.4, F53A2.11, F10D11.4, C01G12.16, ferl-1, srh-139, C17E4.1, R09F10.8, ZK402.1, srw-66, aat-1, aex-1, T01B7.13, str-233, trap-4,
twk-10, prk-2, K02B2.6, F46C5.7, F32H2.8, rdl-1, Y14H12A.2, mett-10, prpf-4, nlp-101, T26H5.4, ger-1, fbxa-58, dsl-5, T11F9.7, K02B7.3, fbxa-158, cec-7, T25B6.5, ani-3, K10H10.7, T24C2.5, ZK1128.3, zip-8, rpl-13A,
npr-37, T16G12.7, T27A8.5, oat-1, dhps-1, F47B3.4, C53D5.1, col-140, sec-6, F14F7.4, C32B5.7, C15C6.2, cat-2, fipr-15, imp-2, F49C12.7, fbxa-106, C56G2.4, clec-22, C17D12.5, F36D1.4, C34F6.7, ZK938.1, his-59, acr-3,
K09B11.5, W09C3.8, slc-30A5, K02E2.7, arrd-16, rba-1, K06C4.7, K02F3.12, str-79, K11H12.8, F19B10.2, Y38H8A.1, btb-13, F53A9.1, swip-10, eif-3.F, T04A11.5, cepr-104.3, C26B2.2, fpn-1.2, F56D2.2, ZK909.7, ZK1240.5, T06G6.3, fitm-2,
T22C8.6, B0416.3, gogo-1, srx-42, jnk-1, W10G11.3, B0478.3, sri-66, pals-5, T06A10.106, F28C6.5, clec-132, daf-18, C46A5.6, srh-222, fbxc-36, nhr-7, Y46H3D.1, T12D8.5, dph-7, Y95B8A.4, nlp-78, ugt-7, F47F2.2, srbc-23,
algn-5, degt-1, C06E8.5, der-2, srw-2, F54F12.2, cld-9, T20B6.2, unc-31, ipla-4, pes-5, K10D2.5, dct-15, R01H2.1, hil-2, atm-1, Y57G7A.6, Y53C12A.8, F08G12.11, acr-20, fbxa-220, C01B10.44, Y57G11C.7, C01G6.2, T16G1.5,
cyk-1, VW02B12L.2, Y57A10B.7, rom-1, nipa-1, B0250.18, haf-2, W09C3.1, Y52D5A.2, kin-5, hrg-4, scrm-1, ego-2, C06C6.9, W02F12.2, T22B7.7, Y51A2B.8, F27C1.1, pdcd-2, hasp-2, C04A11.1, C42C1.8, snf-6, M01G12.14, C34F11.8,
gtnt-30, ZK287.7, plk-1, ZK783.3, F53H1.4, Y54E2A.9, Y55F3C.13, srg-3, ptr-4, nhr-266, nlp-3, nol-14, rpl-36A, mau-2, F44E7.4, Y69A2AR.23, srh-11, magi-1, str-40, hpo-25, T09F5.1, H35N09.2, M60.7, Y70C5A.2, T27F6.1,
rap-1, C32H11.3, C01B9.1, R12E2.13, F10D11.5, piit-1, gem-1, Y61A9LA.7, F16F9.4, C56G2.15, ula-1, ekl-1, C28H8.2, F21C3.6, T22F3.10, C28H8.7, F26G1.1, irld-64, C01B10.7, bus-28, nhr-276, C06C3.4, drd-1, B0393.5, alg-2,
plpp-1.2, nhr-248, F25D1.8, H04J21.1, C50F4.9, F11A6.15, epg-8, pkc-3, mmaa-1, fbxb-83, srh-172, col-61, mltn-1, T26C11.4, F36F2.8, elo-2, str-183, srbc-79, mef-2, hmgs-1, agr-1, F42A9.9, vps-52, lips-2, srx-89,
nas-9, mkk-4, C27H5.6, Y87G2A.20, mks-6, dpf-7, str-123, gcl-1, klo-1, sde-2, asp-6, Y39A3CR.5, F35C5.4, sdz-34, fbxb-81, set-24, clx-1, egl-6, ttr-59, grp-1, drh-3, math-23, Y102A11A.5, spr-2, nlp-119,
cyn-7, C50E10.1, hphd-1, T26E3.5, F47B8.10, M04G7.2, arv-1, ugt-46, snpc-4, unc-132, C17B7.8, irld-7, cysl-4, C34D4.10, hpo-36, sir-2.1, scrm-6, K04G2.4, F56F4.3, snt-2, C10A4.9, F38B7.2, srd-50, C47E8.11, ceh-43,
C16C10.8, twk-33, grl-26, C48E7.7, cank-26, H38K22.7, R07C12.1, T05B9.1, clec-221, R13A1.10, mtre-1, T24C4.2, Y45F10B.8, zzz-1, gsp-1, R160.10, frpr-19, msrp-5, C43E11.5, atz-1, 21ur-9334, mafr-1, C03A3.2, Y43D4A.1, T13H5.1,
srz-101, kcmf-1, Y116A8B.1, suca-1, Y82E9BR.6, tag-314, Y71G10AR.4, pals-7, K10G6.9, nhr-133, clec-97, K11H12.7, F22H10.3, srh-283, F35G2.3, F22E5.17, fbxa-178, H02F09.2, K12B6.11, K04H4.5, dpsm-1, C36B7.6, klf-1, K10F12.6, tgs-1,
mbk-1, F37A4.5, dop-2, ngn-1, cyy-1, ttr-38, nhr-47, aipl-1, slt-1, F43C11.7, lst-6, cya-2, srh-203, ptrg-1, fbxa-221, gpla-1, old-2, msp-59, ugt-62, cdc-37, cya-1, npax-4, npr-29, fbxa-160, unc-84,
fbxc-10, mesp-1, nhr-135, F46G10.1, C06A5.2, ipla-1, H06H21.8, daf-41, cepr-104.2, T04A6.5, ttbk-8.1, adh-1, C04G6.11, pcp-5, F38A1.9, K11E4.1, spd-5, pud-1.1, Y32F6A.4, B0284.3, F21F12.1, dyf-7, srbc-17, rfip-2, srsx-40,
exc-5, C10C6.3, T09B9.1, fbxb-96, egg-2, dop-3, sra-2, B0244.4, C18G1.9, daf-1, srsx-36, Y38C1BA.4, C18E3.1, F52E1.14, phat-6, lst-5, F44F4.10, mrps-18B, F46F5.5, M195.4, clec-83, snr-3, C01A2.9, marc-1, lips-5,
F54H12.2, C30E1.6, T11F8.4, srbc-59, gck-1, F41E6.12, F52H3.6, nhr-244, nhr-158, txt-14, Y51H4A.23, F53F4.12, nep-16, C17C3.24, C08D8.1, F19C7.6, Y52B11A.4, K07H8.12, F58G1.7, srt-27, spds-1, K05F1.8, noca-2, lipl-2, F46G10.2,
madf-11, T23G11.1, R07A4.3, flor-1, F16H6.7, arrd-4, T08B6.9, C01A2.2, F58A3.3, C52E2.5, srx-58, K04E7.1, F58E6.8, srh-131, hpl-1, F36F12.7, srh-89, ZK1193.4, ttr-45, C08F8.13, lev-11, Y47D3A.5, str-13, Y71A12B.8, F09G2.2,
clp-10, F57B1.1, asp-9, Y113G7C.1, acd-4, F09A5.2, tbx-34, best-13, W01D2.3, unc-25, F09C12.8, F34D10.8, ser-2, gsp-4, C18H9.5, nlp-36, srg-31, C10H11.7, irld-49, catp-1, srx-62, rpt-5, T19C9.10, C49A9.6, rplp-2.2,
F18E9.3, ugt-35, R10E9.3, F58B3.6, F25A2.1, Y53F4B.36, F21C10.6, R05F9.7, ZK945.8, W01C9.1, sqv-7, srh-257, fbxb-60, srbc-60, T08B2.12, set-5, F35B12.9, Y61A9LA.1, F47B7.6, ZC443.3, math-41, T23G4.2, F59B2.8, npr-30, T28F12.1,
tbc-8, C31G12.4, F53C3.4, str-90, F20B6.9, cbp-3, smg-6, Y37E3.19, srsx-37, fbxa-223, zim-3, npr-21, T22B3.3, K06H7.1, mrps-11, mmad-1, oac-53, F40F9.10, frpr-5, aly-3, gly-14, nssp-40, srsx-33, srsx-16, ttll-12,
egg-1, gfat-1, nhr-147, mau-8, ads-1, dac-1, vps-32.1, lurp-4, ada-2, Y71G12B.25, dap-1, F18A11.5, F58F12.2, sra-34, nath-10, eri-6, str-88, str-141, F26D10.13, F46A8.11, K04A8.10, F47F6.4, Y39G10AR.15, glel-1, F13D11.3,
znf-593, W03C9.8, rsr-2, Y19D10A.10, srx-73, acr-24, F43D2.3, cdk-7, osta-2, F10G7.9, D1086.2, sid-1, K09H9.1, C09F9.1, Y39H10A.5, T03F7.7, W08F4.3, pssy-1, AH9.6, cest-33, ZK512.4, srd-12, spe-38, Y24D9B.1, ast-1,
F19G12.3, gcy-35, Y106G6H.13, inx-10, tag-10, C25F9.15, zig-1, C33C12.10, Y39A3CL.3, unc-6, kvs-2, C05D12.3, nssp-7, ZC262.1, F32H2.12, acbp-3, lec-5, Y57G11C.18, Y50D4B.7, K06A9.3, str-25, T23F6.3, F26C11.4, str-178, B0212.3,
H12I19.8, T03F6.6, msp-64, F40G12.10, F14B6.6, F21D9.2, T24H7.8, trr-1, nssp-11, T26E3.7, Y61B8A.6, F23C8.7, gpa-5, cbs-2, irg-4, T25D3.4, uda-1, C18A11.6, elo-5, F02E11.3, sym-3, srh-128, F40A3.7, W01A8.6, Y54F10AL.1,
sec-11, F30A10.15, srbc-22, F11G11.4, T10C6.16, ZK262.4, col-40, pqn-89, K10F12.7, fbxa-51, fubl-1, M02B1.3, eif-2A, algn-1, snrp-40.2, col-78, fbxc-3, F53B2.8, lgg-3, irld-19, C54E10.11, clec-255, T09B4.7, ZC513.1, F44G3.7,
C17B7.4, D2062.5, Y69H2.15, rrf-2, Y57G11C.5, ZK177.3, F37F2.2, W05F2.4, F53G12.9, srh-69, ubxn-2, R119.5, C07E3.8, F01F1.11, pat-6, C06B3.7, gda-1, C14A6.3, K07C11.10, suds-3, cpn-4, C16A11.2, F56B6.6, hmg-1.2, rars-2,
idhg-1, mlcd-1, bbs-5, C31E10.6, ints-13, C47D12.2, haly-1, F46A9.2, fbxb-35, nssp-75, nhr-136, T28A11.3, mec-8, Y87G2A.25, Y54G2A.57, inx-6, T22B2.5, pyt-1, ptr-23, daf-15, Y116A8C.23, ubc-7, C45G3.4, vrp-1, lgc-11,
F38A1.15, tag-229, C35B1.8, flad-1, F41C6.4, rsp-8, fbxa-192, K12H6.12, rod-1, C08B6.11, ham-2, T06E6.10, F22E5.20, C51E3.9, ipla-7, mul-1, idpp-11, cal-1, idhg-2, B0546.4, Y47D7A.6, K08D10.11, R08D7.5, pqn-82, kel-10,
prdh-1, F12A10.1, T06C10.3, K06H7.2, F38B2.6, pugs-11, nlp-40, glb-11, unc-38, gpap-1, Y48G1C.6, srh-204, hlh-8, irld-52, sars-1, H38K22.6, W09C5.1, Y65B4BL.6, Y49F6B.6, cTel55X.1, pkc-1, W01B11.6, glct-6, eef-1A.1, B0207.9,
F36H2.5, cal-8, F36A4.1, srh-123, sri-48, faah-6, cka-1, C47E8.1, C06G3.3, apb-3, sucl-1, tkr-2, Y73C8C.12, ddn-1, K04F10.2, sru-28, C33C12.12, mca-1, srh-237, T28A11.19, mrrf-1, spe-29, swt-4, C40A11.3, dao-6,
ZK783.7, F02D8.4, ZK1320.9, clec-31, Y35H6.3, F41G3.3, W08F4.13, F28H1.1, txdc-15, R07E5.6, nhr-109, F57A8.6, ric-7, sri-47, npr-45, T22D1.18, C54F6.18, F26A3.4, acs-18, mpst-5, C14A4.13, R13A1.3, C30F12.3, H28G03.2, nep-17,
srg-59, str-265, C07A4.2, W05E10.2, atgp-1, Y39B6A.25, cul-2, cbn-1, nhr-104, C08G5.1, jac-1, cah-4, eaf-1, cnc-7, fnip-2, T05A7.6, Y66D12A.6, C23H3.9, nspe-8, prx-14, T28C12.2, fbxb-13, gtnt-29, str-226, nlp-88,
dbd-19, Y73B3A.21, smap-1, Y43C5B.3, srv-9, tsct-2, Y39B6A.30, srd-69, tppp-1, C37C3.2, C15H9.2, str-118, trap-1, F36H5.12, twk-8, T05E12.9, cpna-5, C04E6.5, ccch-1, dock-11, C52A11.5, pho-13, sri-51, nmat-1, F56H1.10,
F14F8.14, T22B2.2, msp-56, tre-5, src-1, F46F5.12, Y43F8C.9, C15A11.4, aakg-2, F56D6.11, ugt-41, R01H2.2, F16H6.5, dpy-31, K11D12.6, efhd-1, Y41D4B.15, crn-6, C03C10.2, rpac-19, C14E2.6, nhx-8, csc-1, sru-42, gpb-1,
zig-9, grl-17, R148.7, F42A9.3, C48D1.1, spat-1, Y52B11A.19, F41F3.1, daf-38, ZK809.8, F10C2.3, F58D5.8, R07B7.2, med-2, C06G4.4, Y17G9B.4, fbxa-125, F33D11.1, F32D8.2, F01D5.5, sax-7, gst-36, F23C8.11, C49A1.1, K03D3.2,
C06H5.8, K08H2.5, clec-225, tbc-20, F56C9.10, mup-4, R02F11.2, eng-1, Y54G9A.5, prp-39, T14G10.8, clec-12, spp-4, cid-1, F26A1.14, glb-23, W03A5.1, srz-66, srbc-26, rhy-1, ubc-25, C49G9.2, oac-4, spg-20, T20B12.3,
T02D1.8, gtnt-45, C46H11.6, T03F6.7, srj-54, glb-15, Y59E9AR.10, galt-1, snf-5, snap-29, smf-2, mms-19, srw-127, sri-67, ZC334.7, T20F7.3, ZK353.3, pro-1, F01D5.1, cln-3.2, T16H12.13, odc-1, K06A4.10, EEED8.2, C31H5.4,
ttr-15, mrpl-38, clec-77, coq-3, hda-2, qns-1, F38E9.1, lir-1, C15F1.5, spc-2, Y23H5B.12, K02E10.5, erp-44.1, bgnt-1.7, asm-1, flwr-1, R11D1.2, srx-111, R06A10.4, VB0393L.2, T05C1.1, srz-105, H16D19.3, msp-76, K09C6.7,
K02D10.1, otpl-7, nmr-2, F49C5.9, B0025.5, F56D6.13, F59A7.12, Y19D10A.5, lon-1, ddi-1, nlp-48, hsb-1, rsp-5, T02G6.11, Y56A3A.33, B0228.6, hlh-10, AC8.12, fbxb-67, K08D8.3, Y67D2.2, pot-1, atln-2, col-49, cutl-23,
dct-7, C05B5.2, clp-2, C04E6.4, F28A10.9, prmn-1, C54D10.13, T07D10.3, lin-9, Y75B8A.13, F55D12.6, tag-290, Y59H11AM.4, math-33, Y55H10A.2, dod-23, C34B2.9, F23F1.4, F58F9.10, T04B2.8, taf-11.1, C23H5.15, psr-1, T28A11.5, pqn-22,
F45D11.14, dlc-1, flh-1, cyc-1, C50H11.17, let-99, C55C2.4, ZK666.11, T04A6.1, Y59H11AM.1, txt-10, srh-288, T04C12.11, clec-208, sqv-5, Y47H9C.15, F08G5.3, K10B3.5, mrpl-54, ZC196.5, R04F11.5, aha-1, exos-1, D2062.13, C46E10.1,
scrm-8, F40G12.6, C02H6.3, cnc-4, npr-18, srh-46, F35E2.5, Y69A2AR.19, piki-1, srz-78, duo-1, ears-2, btb-14, T01C3.11, C39D10.5, sdz-3, cyp-14A1, fbxb-51, Y5H2B.3, spig-14, ftn-2, T19D12.2, nlp-35, Y55F3AM.9, comt-4,
orc-5, F32B4.1, snx-1, tra-3, C46F2.1, ncx-8, C49C8.1, suco-1, T19D12.5, Y73F4A.1, Y55F3AM.13, seld-1, F53C3.1, F15A8.1, Y71G12B.3, srj-13, mbf-1, F18E9.4, Y57E12B.1, Y45F10B.13, tbc-2, eak-6, F32D1.3, yju-2, bbs-8,
ced-8, samt-1, Y108G3AL.2, C02B8.6, E03H12.7, pelo-1, fbxc-2, lias-1, F10E9.7, F28A10.7, btb-10, Y116A8C.37, msp-53, tyms-1, rab-8, C24H12.7, sre-16, F29B9.7, vha-4, sor-3, daf-4, ced-1, pdtf-1, C25A8.5, mrps-28,
srw-115, ttr-1, F32D8.15, F15D4.6, idpp-8, T20F10.2, F42F12.11, scrm-4, tufm-1, sdz-4, K07A12.5, nnt-1, srh-301, nssp-89, lipl-5, lury-1, nspg-7.2, rps-6, CD4.1, F55G1.6, T13A10.1, F31F4.11, C17H11.6, cnc-6, fbxb-69

Transcription factor: hlh-30 (Helix-loop-helix protein 30)
